# melanization defense response

Organism: Drosophila melanogaster
Source: Gene Ontology annotations
Aspect: biological process
Evidence codes: IDA direct assay; IEA electronic annotation; IGI genetic interaction; IMP mutant phenotype

The blackening of the wounded area of the cuticle or the surface of invading pathogens, parasites or parasitoids, resulting from a proteolytic cascade leading to the de novo synthesis and deposition of melanin.

Genes annotated directly (18):
- bsk (basket): involved in, IMP PMID:17356067; IGI with mei-9 PMID:21664581
- egr (eiger): involved in, IMP PMID:17356067
- Dark (Death-associated APAF1-related killer): involved in, IMP PMID:24746817
- Spn27A (Serpin 27A): involved in, IMP PMID:17356067
- grim (grim): involved in, IMP PMID:17356067
- dl (dorsal): involved in, IMP PMID:15211580
- MP1 (Melanization Protease 1): involved in, IMP PMID:16861233
- PPO2 (Prophenoloxidase 2): involved in, IGI with PPO1 PMID:24788090; IMP PMID:24788090; IDA PMID:30974174; IGI with PPO1 PMID:31018123
- lectin-37Db (lectin-37Db): involved in, IDA PMID:17287021
- Gr28b (Gustatory receptor 28b): involved in, IMP PMID:19597539
- PPO1 (Prophenoloxidase 1): involved in, IMP PMID:11784101; IMP PMID:12408809; IMP PMID:16631589; IGI with PPO2 PMID:24788090; 3 more
- Rho1 (Rho1): involved in, IMP PMID:17356067; IEA
- Sp7 (Serine protease 7): involved in, IMP PMID:16861233; IMP PMID:17356067
- hep (hemipterous): involved in, IMP PMID:17356067
- CG40160 (uncharacterized protein): involved in, IMP PMID:37781370
- CG5390 (uncharacterized protein): involved in, IMP PMID:37781370
- lectin-37Da (lectin-37Da): involved in, IDA PMID:17287021
- Dronc (Death regulator Nedd2-like caspase): involved in, IMP PMID:24746817

Genes annotated directly: involved in, IEA (5):
- Cdc42 (Cell division cycle 42)
- Mtl (Mig-2-like)
- RhoU (RhoU)
- RhoL (Rho-like)
- RhoBTB (Rho-related BTB domain containing)

Shown not to apply (1):
- Hml (Hemolectin): involved in, IMP PMID:14651939

Further genes annotated to more specific terms (25):
Shc, Exn, Zir, Itgbn, RhoGEF3, Eb1, Cdk5, DCX-EMAP, Elp6, Ephrin, aPKC, Dhc64C, Als2, Flo2, Vav, Nrg, PPO3, Pten, dia, DCTN1-p150, Cdk5alpha, LanA, Rac2, Eph, Rac1

Identifier: GO:0035006
Synonyms: melanization defence response
Parent terms: is a melanin metabolic process; is a innate immune response
Child terms with annotated genes: melanotic encapsulation of foreign target (31)
